microRNA set: GO0051645 golgi localization
Species: Homo sapiens
Database: miEAA, miRWalk GO mature

microRNAs (9):
hsa-miR-181a-3p, hsa-miR-186-5p, hsa-miR-92a-3p, hsa-miR-17-5p, hsa-miR-130b-3p, hsa-miR-192-5p, hsa-miR-615-3p, hsa-miR-181a-5p, hsa-miR-93-5p
